KM12
Homo sapiens, Harmonizome dataset CCLE Cell Line Gene Expression Profiles

Human colon carcinoma cell line. (BRENDA Tissue and Enzyme Source Ontology, BTO_0003172)

Set type: cell line
Association: gene-cell line associations by differential expression of gene across cell lines
Measurement: gene expression by microarray

High expression (556):
HOTTIP, ARHGEF38, SPINK4, NDUFB6, PPA2, LOC285740, CYP7A1, SEPSECS, MRPL42, KRT76, ZNF891, LINC00092, TUBE1, NT5DC1, THAP9, COPS2, KPLCE, NT5C, NUP37, DEFB127, TAS2R41, SLCO1B3, MUTYH, RSL24D1, HSCB,
RLIG1, CCDC59, SMIM20, NDUFA7, IFNA10, MBD3L1, ITGB3BP, SLC25A2, EIF2S2, LOC100631378, RPL30, DEFB123, LOC100506125, CATSPER3, PHF5A, MATR3, MRPL46, GCOM1, WNT1, MRPL1, ABHD12B, PPP3CA-DT, IFNA16, FAM215A, OR1C1,
OR10H2, SLC22A13, LARP7, NPHP3-AS1, TUSC7, FAM47B, TCP11L2, MYH4, ATP5MJ, CCNH, LOC100506530, ERCC8, ZNF518A, KGD4, CEP83, ZCCHC8, THAP6, C20orf181, GTPBP10, STK31, LINC00301, CETN3, UQCRQ, ZNF222, TAAR3P,
DPPA5, LOC100506172, METTL5, TRUB1, C9orf85, COQ5, ZNF140, NTRK1, MRPL30, OXSM, GPN3, MAPKAPK5-AS1, RIDA, SLC5A10, AGR2, NAB1, NLE1, MIX23, ZNF674, LCOR, PRSS3, EIF3E, LIAS, UQCR11, GSTCD,
TMEM128, COX7C, MRPS10, PRELID3B, ZNF69, PLAAT5, PRPF39, FAM9A, ADAM18, KCNE3, MPST, ADIPOQ, MTIF2, ZCCHC13, ZNF615, LOC285768, CLCN3, EIF4A2, COX5B, HOXD-AS2, PLSCR2, MRPS22, PIWIL1, HCRTR1, TACR3,
PABPC1L, HINT1, TTC19, YEATS4, C10orf95, CCNB1IP1, AHCY, S100G, OSTCP1, KCNJ3, ZNF561, MAPKAPK5, SDHAF4, LOC100507351, REG4, POC1B, MIA2, LINC00612, NOPCHAP1, ZFAND1, MCRIP2, PI4K2B, TYW5, TAAR1, SNHG3,
PLRG1, GML, SYNPR, RAB40A, CEBPZ, FGF4, TEKT3, MRPL13, CDKN2AIP, ARL6IP4, ULBP1, C15orf40, ABRAXAS1, ZNF84, C19orf48P, ESCO1, FAM135A, LARP1B, ACTR6, SERPINA12, TMEM141, COQ2, CMC1, RPE65, AGR3,
SNORA61, CNIH1, DOC2A, ATP5ME, NT5C3A, MAD2L1, ZC3H15, BAG1, COX7A2, RCHY1, OR5J2, ATP5F1C, TC2N, TRAPPC13, PSMA4, SNX14, VPS29, RSRC2, ZNF688, TPT1, UQCRB, SNHG5, MTHFD2, G6PC2, COX6A2,
CHMP2B, RBM39, POU1F1, GHITM, SELENOK, ZNF10, EXD1, BDH2, MYF5, CENPE, RPS21, SUCLA2, PPARG, RCC1, SMOC1, CISD1, RNF19B, PYGB, FAM219B, S100A7A, CALB1, NDUFA6, IFNA1, LCN12, CYMP,
NEDD1, IL17A, GIN1, AIMP1, DIPK2B, TTC33, PCGF1, ARHGAP27P1, AP1AR, S100P, CLK1, LINC01555, WDR72, LOC339874, LOC100506274, ABCA11P, MMADHC, LAMTOR3, EREG, DYNLT3, PCDHGB6, SAMD12, BCL2L14, ITGAD, MKKS,
LRRC52, IMPG1, ERI2, SLK, GRPEL2, CRMA, PRSS1, PDE10A, TECTB, DIRC1, TRBV10-2, NDUFB1, ETFA, G6PC1, ZNF479, DNAJC2, INTS4P1, HELQ, CELA3A, LOC100507221, LINC00323, PRSS3P2, MAGOH, CEBPG, CHMP5,
OR7A17, COX7A2L, LINC00307, STX19, COMMD6, SLC35A3, ANAPC10, COMTD1, DDIT3, TMCO6, FOXR1, SNHG8, SCGB2B2, KCNV2, SLC10A2, BPNT1, ANKRD22, GEMIN2, SNHG1, TRMT11, PFDN5, KRT84, APLNR, ZNF232, RPL22L1,
CLDN17, ZNF763, RPL36, PRIM1, SF3B5, LCE1B, OR6B1, CYC1, DDIT4, TESC, DTWD1, TRBV25-1, BASP1-AS1, GUCA1B, HEATR3, MNAT1, POF1B, ZWILCH, KRTAP4-11, MRPL11, GFM2, GTPBP2, PRR7, OR12D3, OR7A5,
LOC100652768, FLJ31356, ARHGAP6, TRAV12-1, GK, ATP2C2, STK16, INPP1, SERPINB11, NLRP13, POLR2K, KERA, LOC643355, CTBP2, VILL, MSH4, SLC5A7, ATG5, RFX3, IL1RAPL2, BOLA3, EIF2A, TAAR8, SYF2, TNFRSF10B,
ETHE1, ZNHIT3, GSKIP, HMBS, NDUFAB1, GTF2A2, TAF1D, NOA1, STOML2, CTNNA3, GRM7, TMEM256, PARPBP, LOC440704, LOC728730, DNAJA3, H2AP, HMMR, RP9, UGGT2, LYSMD3, DEPDC4, SLC30A9, RPAP2, LOC93432,
KLHL12, OSER1, COX7B, NR2C1, KRT19P2, ZNF266, ENKUR, TIMM8B, SFXN4, DCTN6, COXFA4, ZNF593, MRPS18C, LYG1, RAB33B, PTPN4, TGDS, RPP25L, PLEKHJ1, RPS19BP1, TRAV40, KRR1, S100A6, CHPT1, NFYB,
SRY, PCDHGB7, NIFK, HOXD4, KMT5A, ZRANB3, SLC2A11, NIF3L1, CWC22, LINC01148, MYO1H, H4C3, FBXO8, TMEM198B, CHCHD1, ZNF556, CCDC25, RNF215, ZNF605, CIAO2A, SLC35A1, KRTAP10-11, KATNA1, ELP6, SNHG12,
HSD17B11, ARIH2OS, STAMBPL1, TRIM15, TST, RP1L1, KCNRG, HNRNPDL, ZFAS1, CRYGS, NSMCE4A, PLS1, NFXL1, CMC2, AKR1D1, CCR4, LOC100506331, SRC, COL25A1, COPS5, COPS4, PIP5K1B, SLC26A8, ZNF252P-AS1, ERP29,
MTFR1, GDPD1, ZNF277, ACYP1, ARFIP2, LENG9, C4orf33, ARL5B, SIGLEC11, TLE6, MITD1, FAM221B, SNHG10, TMEM38B, TAF1L, PILRB, PLAC8L1, EIF3M, PDE8A, ZNF154, IL12B, SFR1, UCHL3, LOC100506860, YIPF4,
TXNDC12, PPP1R2C, PRAMEF12, DLG3, SPNS2, SF3B6, LRRC40, GSTO2, SLC6A20, GLMN, POP5, RAD54B, C18ORF21, BKGD, HNRNPLL, ADAM29, EPC1, CAPN10, EPPIN, FRK, CYP2E1, OPRM1, CDNF, SIVA1, GNPNAT1,
NPM3, CACNA1F, FAU, OTX2-AS1, GCNA, ZNF430, HOXA6, PYDC1, REDIC1, FSIP2, CCDC39, NABP2, NT5C1B, TTLL13, SLC30A10, TMEM259, GC, SNORA25, CABP1, COX18, ZSWIM7, MRPL45, DRAM2, MTRFR, MPDU1,
NUDCD1, SDHD, MCU, SPAG11B, IFT20, LINC03040, CYP2R1, MRPL35, HHATL, LRFN2, GRM3, CABS1, LINC00589, ENPP6, LECT2, CRB3, ZNF692, ADAP1, ZNF638, TBK1, FAM227B, SLC16A1, POU2AF2, HSPA14, LSM4,
FSHR, HNRNPCL1, ICE2, VSIG10, LINC00467, CFAP47

Low expression (329):
GRAMD1A EXOC3 SON ANKRD34A ZNF358 CYP4Z2P ABCF1 FABP3 SLC26A10P LOC100128751 MATK S100A5 TMEM130 SAP130 F10 PTPRT ILRUN CSNK2B BAG6 FAM174A IL3 GPR162 MIDEAS NUP214 CPNE6
DIRAS1 APOL2 BCKDK INPP4A TMEM127 ALG10B AMHR2 TYW2 ZKSCAN4 NUP153 DHX16 ZBTB4 FAM219A CA6 PPP1R10 SYT5 SACK1C TP53TG1 FAM181A-AS1 NXPH4 SCAMP3 SLC5A3 CCDC127 HLTF LIMK1
TEX30 INSYN1 TXLNB VPS35L ODAD4 CUL7 SPACA3 SLC35E1 OTULIN MAP3K6 ARID5A PKIG MTCL2 HSPA1L IGF2R DNAJB13 TFR2 CPTP SCFD2 TBC1D2B NSUN2 SELENON ZNF622 TSLP CSTPP1
PAX4 FAM222A ADGRB2 FTO NLRP7 TECTA COMMD1 S1PR4 KRABD4 WDR46 KPNA3 FIGLA SKIC2 NRM LOC91450 AGO1 THADA LNP1 MSANTD4 SLC61A1 SMAP1 CUTA EIF4G1 ZBTB9 GRIA4
SCT SART1 GPR20 LOC100128239 CERS4 ARHGEF18 MARK4 IGHV1-2 ATOSB PABPC4 VPS39 ARC ATP6V0C RBP3 ADCY8 KCNIP3 NHERF2 RANBP9 PAGE1 LOC100288152 VSIG2 SGSH OR4N4 ZNF75A CHST14
HSPH1 NACC1 USP14 UROC1 EXOC3L4 IFNGR2 TASL SEC14L1 CST4 C10orf71 KDM2A NPPC SLC25A44 C6orf47 RDX HSPA12B PSD SP2 DAB2IP TPST1 DDX24 ZC3H18 CDK13 CNPY4 TSPYL3
GRINA IL13 HCFC1 NSDHL PSMD2 ZBTB32 RALBP1 BICD2 PIPOX LOC100131655 TICAM1 TBC1D29P CLPTM1L ZNF503 MARCHF6 PDZD7 SEMA3F ICE1 ZNF274 MAP7D1 SPIN4 EBI3 RTL8C PHRF1 KIRREL2
MED10 ACOX3 LPCAT1 ATPSCKMT IFNA5 ZC3HAV1 LOC100506489 PRG4 EIF5B CHD4 SLC9A3-OT1 EPM2AIP1 USP11 KLF8 VARS1 SEMA6B PRKACA SMPX NUDCD3 ZNF319 TRBV24-1 SRGAP2 PUDP TESK1 SF3B2
ATG9B SCAMP2 GNGT2 H2BC10 MYCN STAT1 CXCR5 TRIM17 TRIM62 NPTX2 CABLES2 NUMBL DAXX FCHSD2 ZNF668 NKX2-2 FMR1 E2F3 ICA1L ANGPTL8 C8G HSF5 SUFU MAPK1IP1L BRD9
GSTP1 PRRC1 TOGARAM1 FN3KRP SLC25A47 ETNK2 NGFR RASD2 ACER1 RASL11B MSH6 HIVEP1 FAM161B GABARAPL3 CSK GGT5 PBDC1 YWHAG SUN3 IL1RAPL1 PPP1R11 VCP DOK2 MAP4K2 CD14
MOB3A DKFZP434J0226 RELN TAF11 MTERF1 KAAG1 USP27X IRF2BPL LHX5 KCTD7 TSPYL1 IGFBP5 NTN3 MLC1 PSMD1 SPACDR USB1 PPP4R1 KLK2 ZNF354C ITGA2B MLH1 SMG6 CNDP2 VMA21
HNRNPAB PPM1F KANK2 UBAP2L NKX2-8 ZFAT TMEM131 DDX27 SUN2 PEAR1 ARID3A CCDC61 SMPD1 ARMCX4 VCF1 RPRML HEXIM1 CST6 RERE LOC100506844 SNRPC BAHD1 ADGRA1 ATP6V0D1 HEATR6
SETD1A PTPN13 IQSEC1 C10orf67 SLC43A2 DNAJB8-AS1 CEP192 CBX5 RNF216 ZBTB45 PRRC2A CROT DMP1 NTNG2 DEGS1 RTL8A ANKRD52 UPK3A ALG1 ARMCX3 ARHGEF25 TNFRSF18 PNLIPRP3 STAT3 PJA1
MED12 ZBTB3 TTTY10 DCAF12L2
